HP_NOCTURNAL_SEIZURES
Homo sapiens, MSigDB 2026.2.Hs, Human Phenotype Ontology

Nocturnal seizures. Seizures that occur while the affected individual is sleeping. [PMID:22334817, PMID:23385697, PMID:25941204]

Exact source: HP:0031951

Members (22):
SCN3A GRIN2A GLRA1 TCP1 SATB1 SPTBN1 LGI1 NACC1 CHRNB2 KCNN2 RELN CHRNA4 CABP4 CRH NPRL2 RNU5B-1 GPHN CHRNA2 DEPDC5 NPRL3 KCNT1 MICAL1
